Relations of Homo sapiens BRS3 in MSigDB transcription factor motif sets, through Pathway Commons

BRS3 has its expression controlled by FOXA1; FOXO4; NR3C1; PAX2; POU2F1; POU3F2; TCF3; ZHX2.